TSLP
Homo sapiens, miEAA, miRTarBase mature

microRNAs (15):
hsa-miR-1266-5p, hsa-miR-211-3p, hsa-miR-299-5p, hsa-miR-335-5p, hsa-miR-3943, hsa-miR-4270, hsa-miR-4323, hsa-miR-4441, hsa-miR-4518, hsa-miR-5699-5p, hsa-miR-652-5p, hsa-miR-6732-3p, hsa-miR-6754-5p, hsa-miR-6769a-3p, hsa-miR-6793-3p
